# positive regulation of cytoplasmic transport (GO:1903651)

Organism: Caenorhabditis elegans
Source: WormEnrichr library Coexpression Predicted GO Biological Process 2018
Set type: genes predicted for the term from their co-expression with genes already linked to it

Genes (115):
- pigt-1 (Phosphatidylinositol glycan, class T)
- scc-3 (Cohesin subunit scc-3)
- emb-30 (Abnormal embryogenesis protein 30)
- nos-1 (Nanos-type domain-containing protein)
- R05D3.12 (DNA topoisomerase 2;Putative DNA topoisomerase 2, mitochondrial)
- F26F2.7 (Protein TAPT1 homolog)
- gon-4 (GON-4-like protein)
- mtm-1 (Phosphatidylinositol-3,5-bisphosphate 3-phosphatase mtm-1)
- gex-3 (Membrane-associated protein gex-3)
- sur-2 (Mediator of RNA polymerase II transcription subunit 23)
- ehbp-1 (EH domain-binding protein 1)
- ssl-1 (Helicase ssl-1)
- srgp-1 (Rho-GAP domain-containing protein)
- aap-1 (SH2 domain-containing protein)
- let-363 (Target of rapamycin homolog)
- smc-4 (Structural maintenance of chromosomes protein 4)
- acl-11 (Phospholipid/glycerol acyltransferase domain-containing protein)
- unc-26 (Synaptojanin)
- nra-1 (Nicotinic receptor-associated protein 1)
- unc-71 (Disintegrin and metalloproteinase domain-containing protein unc-71)
- fsn-1 (F-box/SPRY domain-containing protein 1)
- rrf-3 (RNA-directed RNA polymerase)
- him-1 (Structural maintenance of chromosomes protein 1)
- apc-17 (Anaphase-promoting complex subunit 1)
- fcd-2 (FANCD2)
- kin-18 (Serine/threonine-protein kinase SULU)
- sin-3 (Paired amphipathic helix protein sin-3)
- let-526 (ARID domain-containing protein)
- mtm-3 (Phosphatidylinositol-3,5-bisphosphate 3-phosphatase MTMR3)
- cogc-2 (Conserved oligomeric Golgi complex subunit 2)
- cfp-1 (CXXC-type zinc finger protein 1)
- ubr-5 (E3 ubiquitin-protein ligase UBR5)
- trr-1 (Transcription-associated protein 1)
- lin-45 (Raf homolog serine/threonine-protein kinase)
- mtk-1 (Protein kinase domain-containing protein)
- rin-1 (Protein kinase domain-containing protein;Protein sprint;Rab-GAP TBC domain-containing protein;SH2 domain-containing protein;TLDc domain-containing protein;VPS9 domain-containing protein)
- egl-27 (Egg-laying defective protein 27;GATA-type domain-containing protein)
- msh-5 (MutS protein homolog 5)
- tol-1 (TIR domain-containing protein)
- mlst-8 (Target of rapamycin complex subunit lst8)
- mtm-6 (Phosphatidylinositol-3,5-bisphosphate 3-phosphatase MTMR6;phosphatidylinositol-3,5-bisphosphate 3-phosphatase)
- T16G12.6 (Exportin-T)
- npp-6 (NUP160 middle TPR domain-containing protein)
- rict-1 (RICTOR_N domain-containing protein;Rapamycin-insensitive companion of mTOR domain-containing protein)
- lat-1 (Latrophilin-like protein 1)
- aka-1 (FYVE-type domain-containing protein)
- madf-8 (MADF domain-containing protein)
- wrn-1 (ATP-dependent helicase wrn-1)
- tbc-9 (Rab-GAP TBC domain-containing protein)
- F52C6.3 (Ubiquitin-like domain-containing protein)
- gro-1 (C2H2-type domain-containing protein)
- let-765 (Protein strawberry notch homolog)
- daf-2 (Insulin-like receptor subunit beta;Protein kinase domain-containing protein;receptor protein-tyrosine kinase)
- pole-1 (DNA polymerase epsilon catalytic subunit)
- sel-5 (Serine/threonine-protein kinase sel-5)
- vps-11 (Vacuolar protein sorting-associated protein 11 homolog)
- ints-1 (Integrator complex subunit 1 RPB2-binding domain-containing protein)
- M04F3.5 (IMD domain-containing protein)
- glp-1 (glp-1/Notch intracellular domain)
- sinh-1 (Stress-activated map kinase-interacting protein 1 homolog)
- clk-2 (Telomere length regulation protein clk-2)
- zyg-11 (Early embryogenesis protein zyg-11)
- polq-1 (DNA polymerase theta)
- xpf-1 (DNA repair endonuclease XPF)
- gcn-2 (Eukaryotic translation initiation factor 2-alpha kinase gcn-2)
- met-2 (Histone-lysine N-methyltransferase met-2)
- ztf-8 (C2H2-type domain-containing protein)
- klp-19 (Kinesin-like protein klp-19)
- xpo-1 (Exportin-1 C-terminal domain-containing protein;Importin N-terminal domain-containing protein)
- lin-13 (Zinc finger protein lin-13)
- npr-14 (G-protein coupled receptors family 1 profile domain-containing protein)
- ints-2 (INTegrator complex Subunit homolog)
- vps-51 (Vacuolar protein sorting-associated protein 51 homolog)
- nfx-1 (Transcriptional repressor NF-X1 homolog)
- eel-1 (HECT-type E3 ubiquitin transferase)
- depd-5 (DEP domain-containing protein)
- R05D3.8 (Putative RNA-binding protein R05D3.8)
- zyg-9 (Zygote defective protein 9)
- phkb-1 (Phosphorylase b kinase regulatory subunit)
- vps-16 (Vacuolar protein sorting-associated protein 16 homolog)
- vab-1 (Ephrin receptor 1)
- mre-11 (Double-strand break repair protein mre-11)
- kin-4 (non-specific serine/threonine protein kinase)
- set-16 (PHD-type domain-containing protein)
- npp-14 (Nuclear pore complex protein 14)
- eipr-1 (EARP-interacting protein 1)
- hmp-2 (Armadillo/beta-catenin-like repeat protein;Beta-catenin-like protein hmp-2)
- F25G6.9 (Signal recognition particle 14 kDa protein)
- gei-17 (E3 SUMO-protein ligase gei-17)
- phka-1 (Phosphorylase b kinase regulatory subunit;putative phosphorylase b kinase regulatory subunit alpha)
- nmy-2 (Myosin-11)
- wdr-20 (WD repeat-containing protein 20 homolog;WD_REPEATS_REGION domain-containing protein)
- ikke-1 (Inhibitor of nuclear factor kappa-B kinase epsilon subunit homolog 1)
- osm-3 (Osmotic avoidance abnormal protein 3)
- rbr-2 (Lysine-specific demethylase rbr-2)
- F25B5.5 (CDK5RAP1-like protein)
- nurf-1 (Bromo domain-containing protein;Bromodomain-containing protein;DDT domain-containing protein;Nucleosome-remodeling factor subunit NURF301;Nucleosome-remodeling factor subunit NURF301-like)
- mel-28 (Protein mel-28)
- nish-1 (PX domain-containing protein)
- apr-1 (Adenomatous polyposis coli protein;Adenomatous polyposis coli protein-related protein 1)
- meg-2 (Protein meg-2)
- ddb-1 (DNA damage-binding protein 1)
- rrf-2 (RNA-directed RNA polymerase)
- smg-3 (MIF4G domain-containing protein)
- C33A11.2 (Aa_trans domain-containing protein)
- tbck-1 (TBC domain-containing protein kinase-like protein)
- tra-2 (Sex-determining transformer protein 2)
- nprl-3 (GATOR complex protein NPRL3)
- rde-1 (Piwi domain-containing protein)
- atl-1 (Serine/threonine-protein kinase ATR;non-specific serine/threonine protein kinase)
- hecd-1 (E3 ubiquitin-protein ligase;E3 ubiquitin-protein ligase hecd-1)
- unc-40 (Netrin receptor unc-40)
- ced-5 (Dedicator of cytokinesis protein 1)
- pms-2 (Mismatch repair endonuclease PMS2)
- rtel-1 (Regulator of telomere elongation helicase 1 homolog)
